(R)-carnitine transmembrane transport
Xenopus tropicalis, Gene Ontology annotations

The process in which (R)-carnitine is transported across a membrane.

Identifier: GO:1902270
Parent terms: is a (R)-carnitine transport; is a carnitine transmembrane transport
Aspect: biological process
Evidence codes: IBA biological aspect of ancestor

Genes annotated directly (2):
- slc6a14 (solute carrier family 6 member 14, gene 1): involved in, IBA
- slc6a14.2 (solute carrier family 6 member 14, gene 2): involved in, IBA
